Organism: Schizosaccharomyces pombe
Source: PomBase single-locus phenotype annotations

Genes whose perturbation gives this phenotype (7):
- cdc4 (myosin II light chain cdc4): cdc4-R33K (amino_acid_mutation, Not assayed or wild type, cell growth assay) PMID:11942609; cdc4-A11 (unknown, Not assayed or wild type, cell growth assay) PMID:11942609
- myo2 (myosin II heavy chain myo2): myo2-E1 (amino_acid_mutation, Not assayed or wild type, microscopy) PMID:9649519
- rlc1 (myosin II regulatory light chain Rlc1): rlc1delta (deletion, microscopy) PMID:11056543
- rng3 (UCS-domain protein Rng3): rng3-65 (amino_acid_mutation, Not assayed or wild type, microscopy) PMID:9649519
- sid1 (PAK-like GC kinase Sid1): sid1-239 (amino_acid_mutation, Not assayed or wild type, microscopy) PMID:9649519
- sid2 (serine/threonine protein kinase (NDR family) Sid2): sid2-250 (amino_acid_mutation, Not assayed or wild type, microscopy) PMID:9649519
- sid4 (SIN component scaffold protein Sid4): sid4-SA1 (amino_acid_mutation, Not assayed or wild type, microscopy) PMID:9649519

Further genes annotated to more specific terms (8):
lsk1, lsg1, bgs1, hif2, sec6, sec8, sec10, imp2

Phenotype: elongated tetranucleate vegetative cell
A physical cellular phenotype observed in the vegetative growth phase of the life cycle in which a cell contains four nuclei and is elongated.
Identifier: FYPO:0004044
Synonyms: elongated tetranucleate cells during vegetative growth; long tetranucleate vegetative cell
Parent terms: is a multinucleate vegetative cell; is a elongated vegetative cell; is a elongated multinucleate cell
Child terms with annotated genes: elongated tetranucleate vegetative cell with fragmented septum (3); inviable elongated tetranucleate triseptate vegetative cell, single septa between nuclei (4); inviable elongated tetranucleate aseptate vegetative cell (1)
